# Cholates

Organism: Homo sapiens
Source: Harmonizome dataset CTD Gene-Chemical Interactions
Set type: chemical
Association: gene-chemical associations by manual literature curation
Measurement: association by literature curation

A bile acid salt having cholate as the anionic component. (Chemical Entities of Biological Interest Ontology, CHEBI_23169)

Genes (8):
ABCG5, SLC22A8, NR1H4, MAPK8, SLC19A1, ABCG8, ABCC3, ABCB11

Link: http://ctdbase.org/detail.go?type=chem&acc=D020355
